Organism: Homo sapiens
Source: miEAA, miRWalk GO mature

microRNAs (47):
hsa-miR-449a hsa-miR-760 hsa-miR-9-5p hsa-miR-92a-3p hsa-miR-378a-3p hsa-miR-155-5p hsa-miR-455-3p hsa-miR-320a-3p hsa-miR-34b-5p hsa-miR-196a-5p hsa-miR-23b-3p hsa-miR-30b-5p hsa-let-7b-5p hsa-miR-222-3p hsa-miR-330-5p hsa-miR-215-5p hsa-miR-125b-5p hsa-miR-18a-3p hsa-miR-133b hsa-miR-103a-3p hsa-miR-92b-3p hsa-miR-130a-3p hsa-miR-17-5p hsa-miR-449b-5p hsa-miR-1-3p
hsa-miR-148b-3p hsa-miR-615-3p hsa-miR-34b-3p hsa-miR-335-5p hsa-miR-31-5p hsa-miR-340-5p hsa-miR-128-3p hsa-miR-26b-5p hsa-miR-562 hsa-miR-1303 hsa-miR-206 hsa-miR-30a-5p hsa-miR-124-3p hsa-miR-1228-3p hsa-miR-339-5p hsa-miR-192-5p hsa-miR-34a-5p hsa-miR-145-5p hsa-miR-199a-3p hsa-miR-326 hsa-miR-34c-5p hsa-miR-16-5p

microRNA set: GO0014003 oligodendrocyte development
